Dianthus caryophyllus: curated Gene Ontology annotations
Source: UniProt-GOA
Evidence codes: EXP inferred from experiment; IDA direct assay; IMP mutant phenotype; ISS sequence or structural similarity

citramalate lyase activity (molecular function, GO:0047776)
- PDP (Petal death protein): enables, IDA PMID:16342929

cyanidin 3-O-glucoside 5-O-glucosyltransferase (acyl-glucose) activity (molecular function, GO:0102506)
- AA5GT (Cyanidin 3-O-glucoside 5-O-glucosyltransferase (acyl-glucose)): enables, EXP PMID:20971893

hexosyltransferase activity (molecular function, GO:0016758)
- AA5GT: enables, IDA PMID:20971893

magnesium ion binding (molecular function, GO:0000287)
- PDP: enables, IDA PMID:16342930

methionine adenosyltransferase activity (molecular function, GO:0004478)
- SAM2 (S-adenosylmethionine synthase 2): enables, ISS

oxaloacetase activity (molecular function, GO:0030603)
- PDP: enables, IDA PMID:16342929

protein homodimerization activity (molecular function, GO:0042803)
- PDP: enables, IDA PMID:16342930

rRNA N-glycosylase activity (molecular function, GO:0030598)
- P24476 (Ribosome-inactivating protein dianthin-30): enables, ISS
- P24477 (Ribosome-inactivating protein dianthin-32): enables, ISS

plant-type vacuole (cellular component, GO:0000325)
- AA5GT: located in, IDA PMID:20971893

vacuole (cellular component, GO:0005773)
- AA5GT: located in, EXP PMID:20971893

anthocyanin-containing compound biosynthetic process (biological process, GO:0009718)
- AA5GT: involved in, IDA PMID:20971893

oxaloacetate metabolic process (biological process, GO:0006107)
- PDP: involved in, IDA PMID:16342929

pigmentation (biological process, GO:0043473)
- AA5GT: involved in, IDA PMID:20971893; involved in, IMP PMID:22048706
